Set: BL5021 (CHD1)
Species: Homo sapiens
Database: Harmonizome dataset NURSA Protein Complexes
Set type: protein complex
Association: protein-protein complex associations by identification of protein in complex recovered using IP-MS
Measurement: protein complex by immuno-precipitation followed by mass spectrometry

Genes (150):
VIM, PFKP, RUVBL1, HSP90AA1, GTF2I, CCT8, CDC25A, FOXK1, KIFC1, HSPA8, NPM1, TUBB, PLOD2, CCT7, CC2D1A, RFC2, WRNIP1, SEPTIN9, PLOD3, YWHAE, TUBA1C, RPL21, MOB1A, SHKBP1, PCBP3,
MSH6, HSP90AB1, TUBB6, TNIP2, MATR3, LMNA, KCTD3, HNRNPK, GTF3C5, TCOF1, RFC3, RPS6KA4, TTK, AHCY, DCTN4, PTBP1, PCBP1, NDRG1, CLASP2, DCTN2, IQGAP1, NUCLEOLIN, TBL1XR1, ACTG2, CCT2,
DCTN1, TRIM28, CAPZB, ZNF281, NFKB1, EEF1A1, HSPA5, MYH9, SMC2, HCFC1, DSP, KIF23, AHNAK, ANLN, ACTR1A, EEF1A2, RUVBL2, RACGAP1, KIF11, GCN1, EIF4G1, TUBB2A, UBTF, RRN3, EXOSC6,
CKAP5, RPLP0, EIF2S1, IARS1, NFKB2, ESYT1, AHSA1, DDB1, PCBP2, SMC1A, HLTF, MAGED2, UBA52, G6PD, NUP98, SEPTIN7, ACTR1B, MYH11, DDX5, DCTN3, HSPA1B, ESYT2, FASN, SMARCB1, GATAD2A,
ANKRD40, TRIP13, PRDX1, EPRS1, ARFGEF3, HUWE1, DNM2, PSMC6, API5, FLNA, RFC4, RBBP4, RPS4Y1, KCTD20, RAP1GAP, KPNA1, CHD9, ZFR2, COPS5, MAD1L1, HSPA6, TUBB4B, SEPTIN2, RFX5, RPS3,
RIF1, C4B, PDCD10, TUBA3E, TARDBP, XPO1, PFKL, FHL3, PFKFB2, BAG6, CNOT1, DDX17, FLYWCH2, HSPB1, DDX39A, SEPTIN8, RAD50, EIF4A3, ACTG1, PUF60, CHD1, RAB33B, SMC3, TUBB7P, HSPA2
